Organism: Homo sapiens
Source: Harmonizome dataset DisGeNET Gene-Disease Associations
Set type: disease
Association: gene-disease associations curated from genetic association studies
Measurement: genetic association by data aggregation from genome-wide association and other genetic association studies

Genes (315):
SIGMAR1, CHMP1A, REPS1, UBE2A, GDF6, LAMP2, NEFH, TDP1, PHYH, SLC6A8, STAC3, MYH7, PIGN, ATP1A1, PMP2, MASP1, SUZ12, FOS, CHP1, MME, MYBPC1, AAAS, B4GALNT1, FGD4, SMC1A,
KBTBD13, TACR3, PROKR2, GJC2, PHGDH, CAPN1, KLC2, NSD1, ATL1, PRX, PTH1R, CAV1, WNT7A, PTEN, MECP2, KLHL41, HESX1, DHH, VCP, WDPCP, POLG, MRE11, SLC18A3, SH3TC2, DNM1L,
EZH2, ERCC1, TPM2, TPM3, SPEG, ATP6V1B2, MPZ, WASHC5, PLA2G6, MYPN, CAV3, GDAP1, CCDC141, IFRD1, PPP3CA, GORAB, WARS1, GARS1, GJB1, FGFR2, PMP22, PEX7, TRIM2, MAFB, WDR73,
CC2D2A, COL13A1, PCGF2, IBA57, SNAP25, FEZF1, GDF5, BBS1, DOCK6, VPS33B, SMC3, RPGRIP1, RBBP8, ZFYVE26, KYNU, DDHD1, EXT1, RIPK4, GRIN2A, CHRNG, PLP1, DYSF, SYNE1, C19orf12, TRPS1,
ARHGAP31, ANOS1, SEMA3A, GBA1, SC5D, TRAPPC11, TMEM216, RYR1, FGF14, ZBTB20, TTPA, PQBP1, CD96, NEB, TRPV4, GPR101, B3GLCT, FLNB, CCDC28B, RET, PEX5, VPS13A, GBA2, HSD17B4, L1CAM,
CAVIN1, TNNI2, DCAF8, VAMP1, PYCR1, SCN1A, BIN1, GJB2, SLC25A46, PRPS1, B3GAT3, ESCO2, DYM, FGD1, GLI3, PCNA, FDX2, HOXD10, ERLIN2, MFN2, GAN, KARS1, FBN1, B9D2, PNKP,
REEP1, SPAST, DYNC1H1, UCHL1, GNB4, ERMARD, TMEM107, ALDH18A1, RUSC2, PDXK, FLI1, SACS, FXN, HARS1, CHAT, KIF5A, LBR, COX6A1, IDS, HAAO, PYROXD1, DCC, NOTCH1, NEFL, CYP7B1,
SYT2, KCNH1, CEP290, DLL4, LIFR, IDUA, ASXL1, SLC33A1, ERCC6, PSAT1, ATP1A3, HSPB1, AIP, MPV17, NIPA1, ATR, PODXL, CHCHD10, SLC25A1, CEP55, CUL4B, AARS1, HSPD1, RBPJ, FGFR1,
ERCC5, EOGT, PUF60, IL17RD, HINT1, MSTO1, INF2, SLC5A7, ATP7A, RTN2, HDAC8, IQSEC2, KDM5C, EED, DNAJC6, SPRY4, TNNT3, KLHL7, AGRN, PEX10, PROK2, MORC2, EGR2, APTX, CSPP1,
SOX10, B9D1, IFIH1, DHCR24, ATRX, CHST14, SETD5, CTDP1, CHD7, HADHA, USP9X, RAB7A, SPG7, MMP2, OPA3, KISS1R, KMT2A, SPTLC1, OPA1, LMNA, AGPAT2, TBL1XR1, PIEZO2, SPART, RPGRIP1L,
SPG11, SYNJ1, SEMA3E, HADHB, CHST3, FGF8, PDK3, FLRT1, FGF17, HSPB8, NIPBL, ANO10, WDR11, LITAF, MKS1, GMPPA, PLEKHG5, REEP2, VPS13D, COQ8A, DUSP6, TMEM67, TMEM231, AMMECR1, TTN,
GCH1, NSMF, ERCC2, GPC4, DNM2, FKBP10, COA7, AIFM1, NLRP3, MYH3, SIN3A, VIPAS39, LMBR1, GPC3, SALL4, TCTN2, LRSAM1, KIF1B, BAG3, ABHD12, MYO9A, FBLN5, PHF6, LAS1L, DHCR7,
BMPR1B, NDRG1, ALS2, ACTA1, HS6ST1, MTMR2, RAD21, SETX, PPARG, BSCL2, TH, RAB11B, NALCN, FLRT3, SBF2

Set: Talipes
A deformity of foot and ankle that has different subtypes that are talipes equinovarus, talipes equinovalgus, talipes calcaneovarus and talipes calcaneovalgus. (Human Phenotype Ontology, HP_0001883)
Link: https://www.disgenet.org/browser/0/1/0/C1301937
